Secondary malignant neoplasm of skin
Homo sapiens, Enrichr library PheWeb 2019

Set type: genes mapped to variants associated with a trait
Resource: http://pheweb.sph.umich.edu/

Genes (17):
NLGN1, AMER2, BRMS1L, THAP5, PRKCA, NFIA, IRS2, RP11-497E19.2, SGCG, NECAB1, CDH6, TENM3, MAGEF1, PNPLA8, LAMB1, PMAIP1, TENM4
